Phenotype: Hepatocellular carcinoma
Organism: Homo sapiens
Source: Human Phenotype Ontology gene annotations
A kind of neoplasm of the liver that originates in hepatocytes and presents macroscopically as a soft and hemorrhagic tan mass in the liver.
Identifier: HP:0001402
Parent terms: is a Neoplasm of the liver

Genes with this phenotype in their diseases (77):
- PMS2 (PMS1 homolog 2, mismatch repair system component): Lynch syndrome (ORPHA:144, occasional)
- SEMA4A (semaphorin 4A): Familial colorectal cancer Type X (ORPHA:440437, occasional)
- CASP10 (caspase 10): Autoimmune lymphoproliferative syndrome (ORPHA:3261, very rare)
- HMBS (hydroxymethylbilane synthase): acute intermittent porphyria (autosomal dominant) (OMIM:176000); Acute intermittent porphyria (ORPHA:79276, occasional)
- SLC2A2 (solute carrier family 2 member 2): Fanconi-Bickel syndrome (ORPHA:2088, very rare)
- IGF2R (insulin like growth factor 2 receptor): hepatocellular carcinoma (OMIM:114550)
- RPS20 (ribosomal protein S20): Familial colorectal cancer Type X (ORPHA:440437, occasional)
- PDE11A (phosphodiesterase 11A): Carney complex (ORPHA:1359, very rare)
- BMPR1A (bone morphogenetic protein receptor type 1A): Familial colorectal cancer Type X (ORPHA:440437, occasional)
- UROD (uroporphyrinogen decarboxylase): familial porphyria cutanea tarda (OMIM:176100)
- GPR35 (G protein-coupled receptor 35): Primary sclerosing cholangitis (ORPHA:171, occasional)
- IL12A (interleukin 12A): Primary biliary cholangitis (ORPHA:186, frequent)
- FAS (Fas cell surface death receptor): Autoimmune lymphoproliferative syndrome (ORPHA:3261, very rare)
- TGFBR2 (transforming growth factor beta receptor 2): Lynch syndrome (ORPHA:144, occasional)
- PIK3CA (phosphatidylinositol-4,5-bisphosphate 3-kinase catalytic subunit alpha): Lynch syndrome (ORPHA:144, occasional); hepatocellular carcinoma (OMIM:114550)
- GeneID:105259599: Silver-Russell Syndrome 1 (OMIM:180860)
- TJP2 (tight junction protein 2): cholestasis, progressive familial intrahepatic, 4 (OMIM:615878, 2/2)
- TCF4 (transcription factor 4): Primary sclerosing cholangitis (ORPHA:171, occasional)
- JAG1 (jagged canonical Notch ligand 1): Alagille syndrome due to a JAG1 point mutation (OMIM:118450)
- TFR2 (transferrin receptor 2): TFR2-related hemochromatosis (ORPHA:225123, occasional)
- FASLG (Fas ligand): Autoimmune lymphoproliferative syndrome (ORPHA:3261, very rare)
- BTK (Bruton tyrosine kinase): Bruton-type agammaglobulinemia (OMIM:300755, 1/19)
- POU2AF1 (POU class 2 homeobox associating factor 1): Primary biliary cholangitis (ORPHA:186, frequent)
- CASP8 (caspase 8): hepatocellular carcinoma (OMIM:114550)
- G6PC1 (glucose-6-phosphatase catalytic subunit 1): glycogen storage disease due to glucose-6-phosphatase deficiency type IA (OMIM:232200)
- CHEK2 (checkpoint kinase 2): Familial colorectal cancer Type X (ORPHA:440437, occasional)
- EPCAM (epithelial cell adhesion molecule): Lynch syndrome (ORPHA:144, occasional)
- POLE (DNA polymerase epsilon, catalytic subunit): Familial colorectal cancer Type X (ORPHA:440437, occasional)
- ASL (argininosuccinate lyase): Argininosuccinic aciduria (ORPHA:23, very rare)
- TULP3 (TUB like protein 3): hepatorenocardiac degenerative fibrosis (OMIM:619902, 1/15)
- BRCA2 (BRCA2 DNA repair associated): Familial colorectal cancer Type X (ORPHA:440437, occasional)
- MPV17 (mitochondrial inner membrane protein MPV17): mitochondrial DNA depletion syndrome 6 (hepatocerebral type) (OMIM:256810, 1/6)
- SPIB (Spi-B transcription factor): Primary biliary cholangitis (ORPHA:186, frequent)
- SPRTN (SprT-like N-terminal domain): progeroid features-hepatocellular carcinoma predisposition syndrome (OMIM:616200, 3/3)
- F5 (coagulation factor V): Budd-Chiari syndrome (OMIM:600880)
- MLH1 (mutL homolog 1): Lynch syndrome (ORPHA:144, occasional)
- KRAS (KRas proto-oncogene, GTPase): Lynch syndrome (ORPHA:144, occasional)
- TNFSF15 (TNF superfamily member 15): Primary biliary cholangitis (ORPHA:186, frequent)
- PPOX (protoporphyrinogen oxidase): Variegate porphyria (ORPHA:79473, very rare)
- PDGFRL (platelet derived growth factor receptor like): hepatocellular carcinoma (OMIM:114550)
- PRKAR1A (protein kinase cAMP-dependent type I regulatory subunit alpha): Carney complex (ORPHA:1359, very rare)
- BMP2 (bone morphogenetic protein 2): hemochromatosis type 1 (OMIM:235200)
- SLC25A13 (solute carrier family 25 member 13): citrullinemia, type II, adult-onset (OMIM:603471, 1/19); Citrullinemia type II (ORPHA:247585, occasional)
- NPAT (nuclear protein, coactivator of histone transcription): Familial colorectal cancer Type X (ORPHA:440437, occasional)
- MST1 (macrophage stimulating 1): Primary sclerosing cholangitis (ORPHA:171, occasional)
- FAH (fumarylacetoacetate hydrolase): tyrosinemia type I (OMIM:276700); Tyrosinemia type 1 (ORPHA:882, occasional)
- IGF2 (insulin like growth factor 2): Silver-Russell Syndrome 1 (OMIM:180860)
- HBB (hemoglobin subunit beta): Beta-thalassemia major (ORPHA:231214, very rare); Beta-thalassemia intermedia (ORPHA:231222, very rare); Unstable beta globin chain variant disease (ORPHA:231226, very rare)
- ATP7B (ATPase copper transporting beta): Wilson disease (OMIM:277900, occasional)
- ABCB4 (ATP binding cassette subfamily B member 4): Low phospholipid-associated cholelithiasis (ORPHA:69663, occasional)
- PMS1 (PMS1 homolog 1, mismatch repair system component): Lynch syndrome (ORPHA:144, occasional)
- SERPINA1 (serpin family A member 1): alpha 1-antitrypsin deficiency (OMIM:613490); Alpha-1-antitrypsin deficiency (ORPHA:60, very rare)
- SEMA4D (semaphorin 4D): Primary sclerosing cholangitis (ORPHA:171, occasional)
- HFE (homeostatic iron regulator): Symptomatic form of HFE-related hemochromatosis (ORPHA:465508, occasional); hemochromatosis type 1 (OMIM:235200)
- MSH6 (mutS homolog 6): Lynch syndrome (ORPHA:144, occasional)
- SLC37A4 (solute carrier family 37 member 4): glycogen storage disease Ib (OMIM:232220); Glycogen storage disease due to glucose-6-phosphatase deficiency type Ib (ORPHA:79259, very rare); glycogen storage disease Ib (OMIM:232240)
- TNPO3 (transportin 3): Primary biliary cholangitis (ORPHA:186, frequent)
- IL12RB1 (interleukin 12 receptor subunit beta 1): Primary biliary cholangitis (ORPHA:186, frequent)
- MMEL1 (membrane metalloendopeptidase like 1): Primary biliary cholangitis (ORPHA:186, frequent)
- AXIN1 (axin 1): hepatocellular carcinoma (OMIM:114550)
- TP53 (tumor protein p53): hepatocellular carcinoma (OMIM:114550)
- MSH2 (mutS homolog 2): Lynch syndrome (ORPHA:144, occasional)
- GIMAP5 (GTPase, IMAP family member 5): portal hypertension, noncirrhotic, 2 (OMIM:619463, 1/9)
- MUTYH (mutY DNA glycosylase): Familial colorectal cancer Type X (ORPHA:440437, occasional)
- IRF5 (interferon regulatory factor 5): Primary biliary cholangitis (ORPHA:186, frequent)
- MET (MET proto-oncogene, receptor tyrosine kinase): hepatocellular carcinoma (OMIM:114550)
- CPOX (coproporphyrinogen oxidase): Hereditary coproporphyria (ORPHA:79273, occasional)
- APC (APC regulator of Wnt signaling pathway): hepatocellular carcinoma (OMIM:114550)
- CTNNB1 (catenin beta 1): hepatocellular carcinoma (OMIM:114550)
- ABCB11 (ATP binding cassette subfamily B member 11): progressive familial intrahepatic cholestasis type 2 (OMIM:601847)
- POLD1 (DNA polymerase delta 1, catalytic subunit): Familial colorectal cancer Type X (ORPHA:440437, occasional)
- PHKB (phosphorylase kinase regulatory subunit beta): Glycogen storage disease due to liver and muscle phosphorylase kinase deficiency (ORPHA:79240, very rare)
- JAK2 (Janus kinase 2): Budd-Chiari syndrome (OMIM:600880)
- BMP6 (bone morphogenetic protein 6): Symptomatic form of HFE-related hemochromatosis (ORPHA:465508, occasional)
- AHCY (adenosylhomocysteinase): S-adenosylhomocysteine hydrolase deficiency (ORPHA:88618, occasional)
- ATM (ATM serine/threonine kinase): Familial colorectal cancer Type X (ORPHA:440437, occasional)
- PYGL (glycogen phosphorylase L): Glycogen storage disease due to liver glycogen phosphorylase deficiency (ORPHA:369, very rare)
